negative regulation of programmed cell death
Gallus gallus, Gene Ontology annotations

Any process that stops, prevents, or reduces the frequency, rate or extent of programmed cell death, cell death resulting from activation of endogenous cellular processes.

Identifier: GO:0043069
Synonyms: down regulation of programmed cell death; down-regulation of programmed cell death; downregulation of programmed cell death
Parent terms: is a regulation of programmed cell death; is a negative regulation of cellular process
Regulates: negatively regulates programmed cell death
Child terms with annotated genes: negative regulation of apoptotic process (334); negative regulation of programmed necrotic cell death (6); negative regulation of ferroptosis (15); negative regulation of hydrogen peroxide-mediated programmed cell death (4); negative regulation of autophagic cell death (1)
Aspect: biological process
Further genes annotated only to more specific terms: 348
Evidence codes: IBA biological aspect of ancestor; IEA electronic annotation

Genes annotated directly (1):
- TM7SF3 (transmembrane 7 superfamily member 3): involved in, IBA; IEA

Genes annotated directly: involved in, IEA (8):
NUP62CL, POU4F1, ATG5, XPNPEP1, DNAJA3, DPP9, DPP8, WFS1
